kinase inhibitor activity
Rattus norvegicus, Gene Ontology annotations

Binds to and stops, prevents or reduces the activity of a kinase.

Identifier: GO:0019210
Parent terms: is a enzyme inhibitor activity; is a kinase regulator activity
Child terms with annotated genes: protein kinase inhibitor activity (86)
Aspect: molecular function
Evidence codes: IBA biological aspect of ancestor; IDA direct assay; IEA electronic annotation; ISO sequence orthology; NAS non-traceable author statement; TAS traceable author statement

Genes annotated directly (7):
- Ahsg (alpha-2-HS-glycoprotein): enables, NAS PMID:12203945
- Gckr (glucokinase regulator): enables, IDA PMID:14627435; IBA; IEA; ISO
- Lrp6 (LDL receptor related protein 6): enables, IEA; ISO
- Pbp2 (phosphatidylethanolamine binding protein 2): enables, TAS PMID:12193403
- Ppp2r5a (protein phosphatase 2, regulatory subunit B', alpha): contributes to, IEA; ISO
- Rhoh (ras homolog family member H): enables, IEA; ISO
- Socs1 (suppressor of cytokine signaling 1): enables, ISO

Further genes annotated to more specific terms (84):
Camk2n1, Cdkn1a, Npm1, Ankle2, Deptor, Parva, Ptprc, Cav1, Dusp22, Hyal2, Inka1, Prkch, Hexim2, Dus2, Prex1, Ncs1, Ankrd42, Pja2, Cdkn2d, Macroh2a1, Prkar2b, Prkrip1, Spred2, Trib1, Cdkn1c,
Cdkn2a, Wnk1, Trib3, Nolc1, Atad3a, Ywhab, Rptor, Casp3, Itprip, Rack1, Prkar2a, Spry3, Gprc5b, Prkar1a, Prkar1b, Cib1, Prkag2, Hspa5, Inca1, Ppef2, Spry4, Cit, Socs3, Tesk1, Sh3bp5,
Spred1, Gskip, Cdkn1b, Spry1, Kat2b, Gstp1, Rasip1, Pkib, Dnajc3, Nck1, Spry2, Qars1, Cdkn2c, Mbip, Lilrb4, Ywhae, Rab13, Cdkn2b, Htra2, Dusp3, Inka2, Hspb1, Akt1s1, Smcr8, Hexim1,
Ibtk, Camk2n2, Ptprb, Pkia, Cep43, Akt1, Pkig, LOC134479283, Ppp5c
